miR-330-3p
Homo sapiens, TargetScan Human 7.2

Method: predicted from conserved seed matches in 3' UTRs; 8mer sites are usually the strongest, then 7mer-m8 and 7mer-A1

Predicted targets whose best site is 7mer-a1 (63):
- ADRA2B (adrenoceptor alpha 2B)
- ATP11A (ATPase phospholipid transporting 11A)
- BCL2L13 (BCL2 like 13)
- BSN (bassoon presynaptic cytomatrix protein)
- C1orf21 (chromosome 1 open reading frame 21)
- CALCOCO2 (calcium binding and coiled-coil domain 2)
- CAPRIN1 (cell cycle associated protein 1)
- CAPZB (capping actin protein of muscle Z-line subunit beta)
- CCDC71L (coiled-coil domain containing 71 like)
- CD47 (CD47 molecule)
- CDS2 (CDP-diacylglycerol synthase 2)
- CEP15 (centrosomal protein 15)
- CHST7 (carbohydrate sulfotransferase 7)
- CNKSR3 (CNKSR family member 3)
- DELE1 (DAP3 binding cell death enhancer 1)
- DFFA (DNA fragmentation factor subunit alpha)
- DGCR2 (DiGeorge syndrome critical region gene 2)
- DNMT3A (DNA methyltransferase 3 alpha)
- EPOR (erythropoietin receptor)
- EREG (epiregulin)
- FRAS1 (Fraser extracellular matrix complex subunit 1)
- HAS2 (hyaluronan synthase 2)
- HNRNPC (heterogeneous nuclear ribonucleoprotein C)
- HOXA3 (homeobox A3)
- HRK (harakiri, BCL2 interacting protein)
- IL6R (interleukin 6 receptor)
- KCMF1 (potassium channel modulatory factor 1)
- L1CAM (L1 cell adhesion molecule)
- LNPEP (leucyl and cystinyl aminopeptidase)
- LRIG2 (leucine rich repeats and immunoglobulin like domains 2)
- LSM14B (LSM family member 14B)
- MARCKS (myristoylated alanine rich protein kinase C substrate)
- MED14 (mediator complex subunit 14)
- MTSS2 (MTSS I-BAR domain containing 2)
- MXD1 (MAX dimerization protein 1)
- NAALADL2 (N-acetylated alpha-linked acidic dipeptidase like 2)
- NFE2L1 (NFE2 like bZIP transcription factor 1)
- NOP9 (NOP9 nucleolar protein)
- NPAT (nuclear protein, coactivator of histone transcription)
- PFKFB3 (6-phosphofructo-2-kinase/fructose-2,6-biphosphatase 3)
- PIM3 (Pim-3 proto-oncogene, serine/threonine kinase)
- RAD9A (RAD9 checkpoint clamp component A)
- RBM7 (RNA binding motif protein 7)
- RORB (RAR related orphan receptor B)
- S1PR1 (sphingosine-1-phosphate receptor 1)
- SEMA3A (semaphorin 3A)
- SESTD1 (SEC14 and spectrin domain containing 1)
- SFRP1 (secreted frizzled related protein 1)
- SLC39A13 (solute carrier family 39 member 13)
- SNIP1 (Smad nuclear interacting protein 1)
- SP1 (Sp1 transcription factor)
- TENT5C (terminal nucleotidyltransferase 5C)
- TMOD2 (tropomodulin 2)
- TMTC3 (transmembrane O-mannosyltransferase targeting cadherins 3)
- TWNK (twinkle mtDNA helicase)
- U2SURP (U2 snRNP associated SURP domain containing)
- UBA6 (ubiquitin like modifier activating enzyme 6)
- UBN2 (ubinuclein 2)
- USP2 (ubiquitin specific peptidase 2)
- UTP25 (UTP25 small subunit processome component)
- WLS (Wnt ligand secretion mediator)
- ZFP62 (ZFP62 zinc finger protein)
- ZNRF3 (zinc and ring finger 3)

Predicted targets whose best site is 7mer-m8 (579):
EDEM3, HCFC2, KCNC2, SHC2, ZNF366, SLC17A6, SCOC, NAPB, IGLON5, BROX, ZNF436-AS1, ZNF70, ARHGEF5, CELF3, PARVA, RIMKLA, ZBTB16, IKZF3, DENND5B, EGR4, GRID1, PDAP1, PCMT1, ATXN1L, MGAT5,
ENSG00000273217, APC, SULF2, OTUD4, CUL3, PUM2, GABRA1, BFSP2, CADM3, RFLNB, LITAF, CD244, CARNS1, MYRF, PTPRM, KLK13, SRSF9, PABPN1, SCN1A, IL13RA1, KIAA1671, ZNF462, NCEH1, ADAM12, CKS1B,
PRUNE2, PLA2G12A, NSG1, EFEMP1, HNRNPK, BTG1, TARDBP, ARL5B, OSTC, GNA13, HEYL, CREB1, EIF3J, KIAA1549, GPRIN3, AGFG2, AFF1, ATP2B1, ABHD17B, ANO6, NHSL2, SLIT2, LHX6, NSD1, CNPPD1,
EIF4E, CBFA2T2, APBB2, FNTB, RNF217, UQCR10, GATC, KLHL23, ALG6, TNS1, LOC101927727, MRFAP1, ZCCHC24, ZNF800, RHOBTB3, NBEAL1, WDR37, SLC25A51, PAPSS2, AIPL1, FMN1, IRS4, CYRIA, SRGAP2, PLEKHM3,
MOCS3, HNRNPU, SEPTIN11, ST6GALNAC3, PPM1E, LRP6, SNRPD3, GSE1, TPM3, CRISPLD2, ABCA2, ESCO1, DDX19B, GABRB1, SERINC3, C6orf62, RLIM, DPYSL5, SH3BGRL2, ZZZ3, CMC1, ZBTB14, SH3PXD2A, SOS2, GPC1,
PTP4A1, CTBS, GNL1, CGGBP1, ING4, EMC7, VAPA, TFEB, CA12, PRRX1, TTC9, FAM78A, MECOM, SPRED1, KIF1B, DEK, TDRKH, DHX40, FADS6, SESN3, GBX2, TIPARP, PDE5A, PPARGC1B, ANKRD40,
GPM6A, TMEM65, SLC24A2, PDP2, EBF1, RIC8B, BTBD9, ZNF687, NEMP2, CBX6, RBM3, SH3KBP1, SERBP1, HDAC5, MAPK1IP1L, TMEM33, DKK3, PCLAF, LONRF3, TGM2, NUDT4, TENM3, RNASE6, NEURL1B, XTBD1,
ZNF236, RRM2B, GPALPP1, SERP1, PLAG1, LRP12, TRPS1, MAT2B, SRSF1, RNF111, DLST, AP3M2, SLC30A4, OTC, PCBD2, MAPK10, EOMES, PRDM6, RAF1, TMEM268, CREBBP, RAP2C, ABHD2, PPIC, NRG3,
SHISA9, MSL2, ADD2, METTL16, GDF6, PGRMC1, SIK2, HPSE2, EPOP, CHAD, LAPTM5, CLCN5, AARD, GLYR1, PFAS, ITM2C, IL18BP, SORT1, G3BP1, EFNB3, E2F1, ELMO1, CREBL2, DCTN2, RBX1,
BICRAL, SCN5A, LYN, CDC34, HIVEP2, BCL2L2-PABPN1, MATCAP2, BLTP3B, FBXO3, DENND6A, PLXNA3, ATL3, VTI1A, STRN, B3GALNT2, SREK1IP1, ALDH2, TSHR, CHP1, PCDH11Y, KCNIP2, PCDHB15, S100B, PGM3, PSMD11,
MB, GRM5, FAM177A1, RXRA, GTF2H5, PRR3, DIO2, GJA9, ITCH, GPR75, GLIS3, TRIM24, LUZP1, WDFY3, ONECUT2, TCEANC2, IGSF3, BCLAF1, ZBTB20, ASPNAT, MAP3K9, LETM1, APH1B, TRIP12, SLC25A12,
ALAS2, ASPHD2, PPM1L, FUBP1, ACSL6, C12orf74, GAB1, RAPGEF6, ENSG00000111780, GIGYF2, BMI1, SSBP2, NRP2, NCOA2, AL627171.2, SMAD9, SLC22A17, GSKIP, POU3F1, TYRP1, PARP11, PITHD1, GALNT7, ZDHHC18, VKORC1,
PHC2, ZBTB4, GRAMD4, ANKRD13B, GPCPD1, DLX1, SOD2, ADAM19, NECAP2, SORCS1, PHAX, NCKAP1, MAML1, YPEL2, SLC29A3, TRIB2, CDC42BPA, MRM2, ARK2C, PHOX2B, HOOK3, RANBP3, SWAP70, KANSL1, RNF214,
MYO1C, PTPN4, POGK, PDHB, OMD, LRATD1, PDE3B, MAP2K1, ZDHHC20, CARM1, OCLN, KCTD16, FYTTD1, TNKS2, ADD3, MTMR3, TGFBR3, SIPA1L1, CCDC50, NPTXR, PLXNA2, LOXL4, JAM2, ST8SIA3, CDIP1,
MLEC, SUB1, PHF8, RC3H1, ADAMTS5, ESR1, SIK3, GTPBP4, EPC1, LSM8, TEAD1, TMEM68, TNFAIP3, COMMD3-BMI1, TTL, ADAT2, ETNK1, DCP2, PCGF3, SYNJ2BP, JAKMIP2, SNPH, FAM117B, SMC1A, AP2M1,
WDFY2, SDR16C5, PIMREG, AP5M1, TBC1D19, NOS1AP, MIGA1, SPRY3, ZNF292, RAB2B, MAPRE3, SH3GL2, RASSF8, CREBZF, AGAP2, PTPN11, IL17RD, RAB11FIP5, JPH3, FBXO40, PTK2B, SPATA2, CYTH3, HSPA4L, RUNX3,
PAFAH1B2, PAX5, ACTN4, XIAP, DAND5, SLC61A1, RCAN1, TRIM3, TMEM248, MRPL42, SMG7, ZFP91, RAB11A, FAM114A1, ROCK1, MAPK1, NABP1, PDCD4, SLC1A4, SYT7, HELZ, DTWD1, NRXN3, SORD, RBBP5,
SHC4, ATXN7, ZC3H14, PPM1H, KANK4, GABRA3, ATOH1, GLS, CRBN, RAP1A, ACAP2, MEF2A, EFS, TFAM, HK2, STIM2, NECAB3, TMEM64, MAGEE1, FOXJ2, LHX4, POFUT4, SNX6, CHRM3, EIF4EBP2,
MED12L, TNFAIP8, FAM167A, JCAD, SYTL4, DTX1, COX7B, ITPK1, RIMS3, LTN1, TNRC6B, BFAR, RBM28, ATP2B4, CHST3, NAA30, CBX5, ZNF275, PAX2, TRA2B, COL6A5, BCL11B, DCX, ELK4, MBNL3,
ABHD4, SRSF10, DCAF7, TNKS, SALL4, GABPB2, SLC7A14, UBE2K, S1PR3, YLPM1, USP15, FAM204A, PTPN20, AHSA2P, TTC22, EFNA4-EFNA3, EPS8, ZNRF2, FAM171B, PHACTR4, GATA6, TIAL1, TMOD3, CYB5R4, UBE2G1,
MBNL2, CCDC112, GARRE1, TMED8, ZFY, ASB7, PROX1, SLC28A3, SIX1, FKBP6, TBC1D25, GFPT1, MYEOV, APPL1, TPCN1, NXF1, DPYSL3, GPRASP2, KCNRG, ARHGAP31, BMPR1A, DAG1, ANGEL2, CDC73, SELENOI,
HIF1A, LRP8, C5orf15, NAA35, CPSF7, PTGFRN, CALM1, GLUD2, ADAMTS2, CC2D1B, USP1, DYNLL2, VPS54, RABGAP1L, ABHD15, TBCEL, KPNA1, CNBP, GVQW3, MTMR9, S100PBP, FRRS1L, UBXN7, USP47, KLHL7,
ENTPD1, GPR135, FBLN5, AMER1, PPP2CA, SPEM1, SMURF2, SELE, TET3, MYOD1, ZBTB44, PDE7B, IGBP1, FZD5, AFF4, PITPNC1, PCYT1B, MMP2, PRICKLE1, SNX8, FZD3, CHURC1-FNTB, RPP14, EDEM1, SET,
ID4, FOXO1, UNKL, CTDSPL2

Predicted targets whose best site is 8mer (388):
ABCA1 ABHD17C AC122719.2 ACBD5 ADCY9 ADCYAP1R1 ADGRL2 ADH1B ADK ADRA2A AF131215.5 AGO1 AGTR2 AL035425.2 AL590452.1 ALAD ALDH6A1 ALG14 AMOT ANKRD33B ANTXR2 APCDD1 ARHGAP20 ARHGEF10 ARID5B
ARL3 ARL5A ARMCX6 ASPRV1 ASXL3 ATL2 ATP2B2 ATP8A2 AZIN1 B3GAT2 BACH1 BCO1 BMPR2 BTRC C1orf115 C1orf52 C1QBP C3orf62 CALML4 CAMK4 CAPZA1 CCDC6 CCN2 CCND3 CCNYL1
CCZ1B CDC37 CDH2 CDH6 CDK1 CDYL2 CELF1 CEP170 CFAP298 CFAP54 CFAP77 CLDN1 CLDN18 CLSPN CMPK1 CNOT6 CNPY1 COA1 COL19A1 CRISPLD1 CRK CRP CSNK1A1 CSNK1G3 CTIF
CTNNB1 CXADR DCUN1D1 DCUN1D5 DDI2 DIAPH2 DIP2B DIRAS2 DLX6 DNAL1 DOCK5 DPY19L2 DRP2 DTL DTX4 DUSP19 DYRK1A DYRK3 EEF2K EFR3A EIF2B2 ELAVL2 EMB ENAH ENSG00000260007
ERBB4 ERGIC2 ERI1 ETFA FAM107B FAM133B FAM185A FBXL17 FBXO30 FBXW4 FCHSD2 FGFR1 FNBP4 FNDC3A FNDC3B FOXP2 FRK FRMPD2 FRMPD4 GAB3 GAPVD1 GATAD2B GJA3 GJC1 GNRHR
GPAM GPC5 GPR27 GPR37 GPRASP3 GRIN2B GTF2H1 HAUS3 HECW2 HIPK1 HIPK2 HNRNPR HOXC8 HOXD12 HPCAL4 HPGD HS3ST3B1 HSDL1 HSPH1 ID2 IGF2BP1 IL1RAPL1 INHBA INSIG2 IP6K1
JMY JPH1 KANK2 KAT2B KCNH1 KIAA1614 KIF26B KIF5C KLF10 KLHL32 LCOR LDLRAD4 LGI2 LMOD3 LNX2 LRRC40 LSM5 MACROD2 MAF MAN1A2 MAP3K2 MAPRE2 MARCHF7 MARK1 MAT2A
MCMBP MCTS1 MED17 METAP2 MGAM MICU3 MIEF1 MIER3 MINDY2 MME MOB3C MPZL3 MRPL27 MTDH MYH10 MYPN N4BP2 NAPA NCKIPSD NDC1 NDNF NEK7 NFATC3 NFIA NIBAN1
NKAIN1 NKAPD1 NKRF NOL4L NPFFR1 NPR3 NRIP1 NSUN3 NT5DC3 NUDT5 NUFIP2 NUP58 OCIAD1 OGFRL1 OSTN PALM2 PAPOLG PCDHA1 PCDHA10 PCDHA11 PCDHA12 PCDHA13 PCDHA2 PCDHA3 PCDHA4
PCDHA5 PCDHA6 PCDHA7 PCDHA8 PCDHA9 PCDHAC1 PCDHAC2 PDE1B PELO PGAM5 PHF20 PHLPP2 PIAS1 PJVK PLEKHA3 PPM1K PPP1R1B PPP1R9A PPWD1 PRDM16 PRDM8 PRKAB2 PRKG1 PRTFDC1 PRXL2C
PSD3 PSD4 PSPH PTGFR PURA QNG1 RAB3C RAB3GAP2 RAI2 RALA RAP2A RAP2B RAVER2 RBL1 RBM12 RBMS1 RCAN2 RCSD1 REEP1 RELT REN RFWD3 RND3 RNF126 RNF148
RNF180 RPA4 RPS6KA6 RRM1 RSF1 RSPO2 RUNX1 RUVBL1 SAMTOR SART3 SAXO2 SCG3 SCN3B SEC62 SENP2 SEPTIN10 SEPTIN12 SERTAD2 SETD9 SF3B3 SFMBT2 SGIP1 SHOX2 SIN3A SLC25A24
SLC25A45 SLC4A10 SLC66A2 SMAD7 SMARCA1 SMNDC1 SMTNL2 SNAP23 SNX1 SORBS3 SORL1 SOSTDC1 SOX6 SP4 SPRY1 SPRYD7 SRD5A1 SRPK2 SS18L2 ST13 ST6GAL2 STAU1 STXBP5L SUMF1 SUSD1
SYT5 TAC3 TAP2 TBL1XR1 TBX5 TCEA3 TCERG1 TDG TECPR2 TERF2IP TFAP2B TIMMDC1 TLCD4 TM7SF3 TMEM106A TMEM108 TMEM167B TMEM203 TMEM245 TMEM86A TPBG TRAK2 TRAPPC8 TRHDE TRIM41
TRIM44 TSFM TSHZ3 TTC33 TUBD1 TXNDC17 TXNL1 UBE2J1 UBL3 UBL7 URB1-DT USP13 USP37 USP9X UTP15 VAPB VASH2 VPS13C WDFY4 XK XPO4 XRCC5 YOD1 YTHDC1 ZBTB10
ZBTB34 ZDHHC21 ZFX ZMAT3 ZMPSTE24 ZNF148 ZNF25 ZNF318 ZNF367 ZNF423 ZNF597 ZNF629 ZNF706
